PMC3392028 F3
Homo sapiens, Enrichr library PFOCR Pathways 2023

Study: PMC3392028
Set type: genes read from a pathway figure of a published paper
Resource: https://pfocr.wikipathways.org/

Genes (17):
- WIF1 (Wnt inhibitory factor 1)
- SOST (sclerostin)
- BMP2 (bone morphogenetic protein 2)
- WNT7B (Wnt family member 7B)
- EPHB4 (EPH receptor B4)
- ATF4 (activating transcription factor 4)
- ADRB2 (adrenoceptor beta 2)
- WNT9A (Wnt family member 9A)
- LRP5 (LDL receptor related protein 5)
- PTH (parathyroid hormone)
- SMURF1 (SMAD specific E3 ubiquitin protein ligase 1)
- SATB2 (SATB homeobox 2)
- TGFB1 (transforming growth factor beta 1)
- APC (APC regulator of Wnt signaling pathway)
- RUNX2 (RUNX family transcription factor 2)
- CLOCK (clock circadian regulator)
- FGF2 (fibroblast growth factor 2)
